Organism: Homo sapiens
Source: Harmonizome dataset CTD Gene-Chemical Interactions
Set type: chemical
Association: gene-chemical associations by manual literature curation
Measurement: association by literature curation

Genes (11):
- ALOX5 (arachidonate 5-lipoxygenase)
- CHRNA2 (cholinergic receptor nicotinic alpha 2 subunit)
- CHRNB4 (cholinergic receptor nicotinic beta 4 subunit)
- GABBR1 (gamma-aminobutyric acid type B receptor subunit 1)
- GABRA2 (gamma-aminobutyric acid type A receptor subunit alpha2)
- GABRB1 (gamma-aminobutyric acid type A receptor subunit beta1)
- GH1 (growth hormone 1)
- GLRA1 (glycine receptor alpha 1)
- IL2 (interleukin 2)
- NOS2 (nitric oxide synthase 2)
- TNF (tumor necrosis factor)

Set: tert-Butyl Alcohol
Link: http://ctdbase.org/detail.go?type=chem&acc=D020002
